Organism: Aspergillus nidulans FGSC A4
Source: Gene Ontology annotations
Aspect: molecular function
Evidence codes: IBA biological aspect of ancestor; IEA electronic annotation; ISO sequence orthology

Genes annotated directly (7):
- ANIA_08118: contributes to, IEA
- cox5b: contributes to, IEA
- ANID_20012: contributes to, IBA | enables, IEA
- ANID_20014: contributes to, IBA | enables, IEA
- ANIA_06255: contributes to, IBA; IEA
- ANID_20019: contributes to, IBA; ISO PMID:6253835 | enables, IEA
- ANIA_11347: contributes to, IBA

GO term: cytochrome-c oxidase activity
Catalysis of the reaction: 4 Fe(II)-[cytochrome c] + O2 + 8 H+(in) = 4 Fe(III)-[cytochrome c] + 2 H2O + 4 H+(out).
Identifier: GO:0004129
Synonyms: cytochrome c oxidase activity
Parent terms: is a electron transfer activity; is a proton transmembrane transporter activity; is a oxidoreduction-driven active transmembrane transporter activity; is a oxidoreductase activity, acting on a heme group of donors; is a active monoatomic ion transmembrane transporter activity
